Organism: Danio rerio
Source: Gene Ontology annotations
Aspect: biological process
Evidence codes: IDA direct assay; IEA electronic annotation; ISS sequence or structural similarity

Genes annotated directly (3):
- kdm1a (lysine demethylase 1a): involved in, IEA
- nes (nestin): involved in, ISS
- gper1 (G protein-coupled estrogen receptor 1): involved in, IDA PMID:23583372

GO term: positive regulation of neural precursor cell proliferation
Any process that activates or increases the frequency, rate or extent of neural precursor cell proliferation.
Identifier: GO:2000179
Parent terms: is a positive regulation of cell population proliferation; is a regulation of neural precursor cell proliferation
Regulates: positively regulates neural precursor cell proliferation
